Compound: Sdz 216-525
Species: Homo sapiens
Database: DSigDB
Evidence: PubChem bioassay activity

Targets (1):
- HTR1A (5-hydroxytryptamine receptor 1A)
